Organism: Homo sapiens
Source: Enrichr library Jensen TISSUES
Set type: genes or proteins expressed in a tissue or cell type
Resource: http://tissues.jensenlab.org/

Genes (42):
- APEX1 (apurinic/apyrimidinic endodeoxyribonuclease 1)
- BRD4 (bromodomain containing 4)
- C1orf159 (chromosome 1 open reading frame 159)
- CA9 (carbonic anhydrase 9)
- CENPK (centromere protein K)
- CNIH1 (cornichon family member 1)
- DUSP23 (dual specificity phosphatase 23)
- FAM174C (family with sequence similarity 174 member C)
- FNDC3B (fibronectin type III domain containing 3B)
- IL13RA1 (interleukin 13 receptor subunit alpha 1)
- INTS8 (integrator complex subunit 8)
- LGALS3 (galectin 3)
- LPCAT2 (lysophosphatidylcholine acyltransferase 2)
- MAML2 (mastermind like transcriptional coactivator 2)
- MRPL22 (mitochondrial ribosomal protein L22)
- MRPL50 (mitochondrial ribosomal protein L50)
- MSLN (mesothelin)
- MTARC2 (mitochondrial amidoxime reducing component 2)
- MUC1 (mucin 1, cell surface associated)
- NCLN (nicalin)
- NUTM1 (NUT midline carcinoma family member 1)
- ODAM (odontogenic, ameloblast associated)
- OSGEP (O-sialoglycoprotein endopeptidase)
- OXSM (3-oxoacyl-ACP synthase, mitochondrial)
- PARP16 (poly(ADP-ribose) polymerase family member 16)
- RB1 (RB transcriptional corepressor 1)
- RNF125 (ring finger protein 125)
- RPS15A (ribosomal protein S15a)
- SCYL2 (SCY1 like pseudokinase 2)
- SH3YL1 (SH3 and SYLF domain containing 1)
- SLC25A38 (solute carrier family 25 member 38)
- SPHK2 (sphingosine kinase 2)
- STK11IP (serine/threonine kinase 11 interacting protein)
- TFR2 (transferrin receptor 2)
- TGFB1 (transforming growth factor beta 1)
- TPH1 (tryptophan hydroxylase 1)
- UBE2R2 (ubiquitin conjugating enzyme E2 R2)
- UBE2T (ubiquitin conjugating enzyme E2 T)
- ZBTB7A (zinc finger and BTB domain containing 7A)
- ZNF416 (zinc finger protein 416)
- ZNF692 (zinc finger protein 692)
- ZNF770 (zinc finger protein 770)

Gene set: Carcinoma_cell
